microRNA set: genitalia development (GO:0048806)
Species: Mus musculus
Database: miEAA, GO Annotations indirect mature

microRNAs (37):
- mmu-miR-1907
- mmu-miR-329-3p
- mmu-miR-181a-5p
- mmu-miR-322-5p
- mmu-miR-146a-5p
- mmu-miR-495-3p
- mmu-miR-1192
- mmu-miR-17-5p
- mmu-miR-343
- mmu-miR-541-5p
- mmu-miR-26a-5p
- mmu-miR-15a-5p
- mmu-miR-3964
- mmu-let-7b-5p
- mmu-miR-362-3p
- mmu-miR-297a-5p
- mmu-miR-149-5p
- mmu-miR-669c-3p
- mmu-miR-802-5p
- mmu-miR-211-5p
- mmu-miR-425-5p
- mmu-miR-30e-5p
- mmu-miR-195a-5p
- mmu-miR-204-5p
- mmu-miR-503-5p
- mmu-miR-717
- mmu-miR-16-5p
- mmu-miR-712-5p
- mmu-miR-3059-5p
- mmu-miR-466q
- mmu-miR-497a-5p
- mmu-miR-466f-3p
- mmu-miR-3097-3p
- mmu-miR-340-5p
- mmu-miR-467f
- mmu-miR-15b-5p
- mmu-miR-694
